protein localization to nucleus
Drosophila melanogaster, Gene Ontology annotations

A process in which a protein transports or maintains the localization of another protein to the nucleus.

Identifier: GO:0034504
Synonyms: protein localisation to nucleus; protein localization in cell nucleus; protein localization in nucleus
Parent terms: is a protein localization to organelle
Child terms with annotated genes: protein import into nucleus (47); maintenance of protein location in nucleus (5); protein localization to nuclear envelope (7); protein localization to nucleolus (1); protein localization to nuclear periphery (1); protein localization to nucleoplasm (2)
Aspect: biological process
Evidence codes: IPI physical interaction

Genes annotated directly (3):
- Lst8 (Lst8): involved in, IPI with rictor (has input Myc) PMID:25999153
- hth (homothorax): involved in, IPI with exd PMID:9346235; IPI with exd PMID:9729490
- rictor (rapamycin-insensitive companion of Tor): involved in, IPI with Lst8 (has input Myc) PMID:25999153

Further genes annotated to more specific terms (55):
- Nup160 (Nucleoporin 160kD)
- Nup75 (Nucleoporin 75kD)
- Nup54 (Nucleoporin 54kD)
- CG8219 (uncharacterized protein)
- Parp1 (Poly-(ADP-ribose) polymerase 1)
- Impbeta11 (Importin beta11)
- Nup205 (Nucleoporin 205kD)
- Nup188 (Nucleoporin 188kDa)
- Nup133 (Nucleoporin 133kD)
- CG10286 (uncharacterized protein)
- Ntf-2 (Nuclear transport factor-2)
- CG10950 (uncharacterized protein)
- Parg (Poly(ADP-ribose) glycohydrolase)
- Nup153 (Nucleoporin 153kD)
- Nup98-96 (Nucleoporin 98-96kD)
- Tnpo-SR (Transportin-Serine/Arginine rich)
- Ntf-2r (Nuclear transport factor-2-related)
- Nup93-2 (Nucleoporin 93kD-2)
- Apl (Apollo)
- Nup154 (Nucleoporin 154kD)
- Kap-alpha1 (karyopherin alpha1)
- Ripalpha (RPA-interacting protein alpha)
- Fs(2)Ket (Female sterile (2) Ketel)
- CG43711 (uncharacterized protein)
- nxf2 (nuclear RNA export factor 2)
- Tnpo (Transportin)
- Kap-alpha3 (karyopherin alpha3)
- Sec13 (Secretory 13)
- Nup214 (Nucleoporin 214kD)
- His2Av (Histone H2A variant)
- mbo (members only)
- CG13926 (uncharacterized protein)
- cdm (cadmus)
- Pen (Pendulin)
- Nup35 (Nucleoporin 35kDa)
- Nup358 (Nucleoporin 358kD)
- alphaKap4 (alpha Karyopherin-4)
- LamC (Lamin C)
- Nup50 (Nucleoporin 50kD)
- Gp210 (Glycoprotein 210 kDa)
- Ipo9 (Importin 9)
- Ran-like (Ran-like)
- Ran (Ran)
- ord (orientation disruptor)
- Nup107 (Nucleoporin 107kD)
- Lam (Lamin)
- Nup62 (Nucleoporin 62kD)
- Rcc1 (Regulator of chromosome condensation 1)
- Mgtor (Megator)
- yuri (yuri gagarin)
- Arts (Artemis)
- Karybeta3 (Karyopherin beta 3)
- Nup93-1 (Nucleoporin 93kD-1)
- msk (moleskin)
- CG14712 (uncharacterized protein)
